# Natural Killer T CL0000814

Organism: Homo sapiens
Source: Enrichr library Azimuth Cell Types 2021
Set type: marker genes of a cell type
Resource: https://azimuth.hubmapconsortium.org/

Genes (11):
S100A6, CD2, DUSP4, LGALS1, ZFP36L2, CEBPB, CTSW, GNLY, CXCR4, CCL5, CD7
